Organism: Methylotuvimicrobium buryatense 5GB1
Source: iModulonDB, dataset modulome
Method: independent component analysis of an RNA expression compendium
Expression variance explained: 2.88%

Member genes:
- tatB (EQU24_RS00075): twin-arginine translocase subunit TatB [Intracellular trafficking, secretion, and vesicular transport]
- EQU24_RS00670: hypothetical protein
- EQU24_RS01375: hypothetical protein
- EQU24_RS01455: formate dehydrogenase subunit delta [Energy production and conversion]
- EQU24_RS01670: DUF2292 domain-containing protein
- EQU24_RS01900: RNA polymerase sigma factor [Transcription]
- EQU24_RS01940: hypothetical protein
- EQU24_RS02300: copper resistance protein NlpE [Cell wall/membrane/envelope biogenesis]
- EQU24_RS02320: DUF2452 domain-containing protein [Function unknown]
- EQU24_RS03435: hypothetical protein
- EQU24_RS04230: hypothetical protein
- EQU24_RS05165: hypothetical protein
- EQU24_RS05300: TonB-dependent receptor [Coenzyme transport and metabolism]
- bluB (EQU24_RS05370): 5,6-dimethylbenzimidazole synthase [Energy production and conversion]
- EQU24_RS05675: transposase [Replication, recombination and repair]
- EQU24_RS06665: hypothetical protein [Cell motility]
- EQU24_RS06885: Rpn family recombination-promoting nuclease/putative transposase [Function unknown]
- ybeY (EQU24_RS07295): rRNA maturation RNase YbeY [Translation, ribosomal structure and biogenesis]
- EQU24_RS07680: hypothetical protein
- EQU24_RS07995: IS3 family transposase [Replication, recombination and repair]
- EQU24_RS08030: IS4 family transposase [Replication, recombination and repair]
- EQU24_RS08490: hypothetical protein
- EQU24_RS08580: efflux RND transporter permease subunit [Defense mechanisms]
- EQU24_RS08585: efflux RND transporter periplasmic adaptor subunit
- EQU24_RS08590: efflux transporter outer membrane subunit [Cell wall/membrane/envelope biogenesis]
- EQU24_RS08595: TetR/AcrR family transcriptional regulator [Transcription]
- EQU24_RS08705: hypothetical protein [Translation, ribosomal structure and biogenesis]
- EQU24_RS08845: type II toxin-antitoxin system HicB family antitoxin [Function unknown]
- EQU24_RS09190: efflux RND transporter permease subunit [Defense mechanisms]
- EQU24_RS09195: efflux RND transporter periplasmic adaptor subunit [Cell wall/membrane/envelope biogenesis]
- EQU24_RS09205: TolC family protein [Cell wall/membrane/envelope biogenesis]
- EQU24_RS09210: TetR/AcrR family transcriptional regulator [Transcription]
- EQU24_RS10810: nucleoside deaminase [Nucleotide transport and metabolism]
- EQU24_RS10815: TetR/AcrR family transcriptional regulator [Transcription]
- EQU24_RS10820: efflux RND transporter periplasmic adaptor subunit [Cell wall/membrane/envelope biogenesis]
- EQU24_RS10825: multidrug efflux RND transporter permease subunit [Defense mechanisms]
- EQU24_RS10830: efflux transporter outer membrane subunit [Cell wall/membrane/envelope biogenesis]
- EQU24_RS10835: hypothetical protein
- EQU24_RS12005: hypothetical protein [Function unknown]
- EQU24_RS12010: cobyrinate a,c-diamide synthase [Coenzyme transport and metabolism]
- cobM (EQU24_RS12015): precorrin-4 C(11)-methyltransferase [Coenzyme transport and metabolism]
- EQU24_RS12020: sirohydrochlorin chelatase [Function unknown]
- EQU24_RS12025: precorrin-8X methylmutase [Coenzyme transport and metabolism]
- EQU24_RS12030: cobalt-precorrin-5B (C(1))-methyltransferase [Coenzyme transport and metabolism]
- EQU24_RS12035: bifunctional cobalt-precorrin-7 (C(5))-methyltransferase/cobalt-precorrin-6B (C(15))-methyltransferase [Coenzyme transport and metabolism]
- cobI (EQU24_RS12040): precorrin-2 C(20)-methyltransferase [Coenzyme transport and metabolism]
- EQU24_RS12045: cobalamin biosynthesis protein CbiG [Coenzyme transport and metabolism]
- EQU24_RS12050: cobalamin biosynthesis protein [Coenzyme transport and metabolism]
- cobJ (EQU24_RS12055): precorrin-3B C(17)-methyltransferase [Coenzyme transport and metabolism]
- EQU24_RS12060: NADH dehydrogenase [Energy production and conversion]
- cobA (EQU24_RS12065): uroporphyrinogen-III C-methyltransferase [Coenzyme transport and metabolism]
- ctaD (EQU24_RS14125): cytochrome c oxidase subunit I [Energy production and conversion]
- EQU24_RS14140: bacteriohemerythrin [Inorganic ion transport and metabolism]
- EQU24_RS14655: hypothetical protein
- EQU24_RS17010: hypothetical protein
- EQU24_RS17390: DUF2281 domain-containing protein [Function unknown]
- EQU24_RS17670: ISAzo13 family transposase [Replication, recombination and repair]
- EQU24_RS18395: ISNCY family transposase [Replication, recombination and repair]
- EQU24_RS18425: transposase [Replication, recombination and repair]
- EQU24_RS18550
- EQU24_RS18585: hypothetical protein [Replication, recombination and repair]
- EQU24_RS18745: hypothetical protein
- EQU24_RS19620: multicopper oxidase [Secondary metabolites biosynthesis, transport, and catabolism]
- EQU24_RS20335: hypothetical protein
- EQU24_RS20480: ATP-binding protein [Post-translational modification, protein turnover, and chaperones]
- EQU24_RS20485: PEP-CTERM sorting domain-containing protein
- EQU24_RS20490: Fis family transcriptional regulator [Transcription]
- EQU24_RS20495: HDOD domain-containing protein [Signal transduction mechanisms]
- EQU24_RS20500: hypothetical protein
- EQU24_RS20575: hypothetical protein [Carbohydrate transport and metabolism]
- EQU24_RS20695: hypothetical protein
- EQU24_RS20705: hypothetical protein
- EQU24_RS20770: hypothetical protein
- EQU24_RS20860: ribonucleotide reductase [Nucleotide transport and metabolism]
- EQU24_RS20865: DUF2442 domain-containing protein [Function unknown]
- EQU24_RS20870: NrdJb [Nucleotide transport and metabolism]
- EQU24_RS21000: hypothetical protein [Carbohydrate transport and metabolism]
- EQU24_RS21260: hypothetical protein
- EQU24_RS21430: response regulator transcription factor
- EQU24_RS21440: response regulator [Signal transduction mechanisms]
- EQU24_RS21445: STAS domain-containing protein [Signal transduction mechanisms]
- EQU24_RS21645: hypothetical protein
- EQU24_RS21950: sigma-70 family RNA polymerase sigma factor [Transcription]
- hflK (EQU24_RS21955): FtsH protease activity modulator HflK [Post-translational modification, protein turnover, and chaperones]
- hflC (EQU24_RS21960): protease modulator HflC [Post-translational modification, protein turnover, and chaperones]

iModulon: 10 iModulon
Category: Uncharacterized
